negative regulation of lipopolysaccharide-mediated signaling pathway (GO:0031665)
Mus musculus, miEAA, GO Annotations indirect mature

microRNAs (13):
mmu-miR-466n-5p, mmu-miR-466d-5p, mmu-miR-466f-5p, mmu-miR-466j, mmu-miR-466i-5p, mmu-miR-669m-5p, mmu-miR-466q, mmu-miR-141-3p, mmu-miR-466k, mmu-miR-466f, mmu-miR-466h-5p, mmu-miR-200a-3p, mmu-miR-466m-5p
